Organism: Mus musculus
Source: miEAA, GO Annotations indirect mature

microRNAs (1):
- mmu-miR-17-5p

microRNA set: ursodeoxycholate 7-beta-dehydrogenase (NAD+) activity (GO:0106283)
